Transcription factor: GTF2IRD2 (GTF2I repeat domain containing 2)
Species: Homo sapiens
Database: ChEA3 tissue library, ovary
Content: genes co-expressed with the factor in samples of this tissue

Co-expressed genes (300):
ATP9B, INO80C, ZNF665, KIR3DX1, SAG, RPS6KA5, WDPCP, RNF125, CDKL1, SLC24A4, RILPL2, ABCC9, SLC35E3, CFAP92, TMEM212, C4orf36, CACNA1A, MYO3A, CACNA1D, ZNF587, MORC4, PLXDC1, FAM227A, BTBD7P1, ZNF445,
CYP3A5, CNR2, FTO, GDPGP1, SSTR2, FRK, MTND4P30, ZBTB25, AC110926.4, ZNF70, TMEM45A, AC019109.1, LRRC57, GSG1, ANKRD36BP2, ZNF26, ZNF397, INPP5B, MPV17L, HLA-V, MGAT4C, CA5A, ZNF554, CDH7, KLHL6,
CFAP54, RP11-252A24.2, ACBD7, ZBTB8B, CHRNA7, CDKL5, NMNAT1, NCKAP1L, ZNF483, RBM22P2, RP11-124L9.2, CYSLTR1, GNRHR2, AC009299.4, SULT1B1, ZNF556, MIR9-1HG, TSPAN10, ABCA9, TMEM192, ARHGAP22, FAM221A, TSLIG3C, TTC7B, OLA1P3,
RP5-961K14.2, IRGQ, IL12RB1, TCEANC2, RGMA, NUGGC, LCP2, FSIP2, ANKRD44, ORAI2, SLC14A2, CCDC180, HRNR, SERF1AP1, NPIPB4, OR5G4P, LRMDA, ZBTB8A, ROBO2P1, OR4A9P, GPR155, TBC1D8B, TRMT9B, RBM5, FCGR2B,
LRRC69, OR4A44P, SLC8A1, TRIM22, IHO1, CMKLR1, ZNF793, LCN1P2, ZC3H11D, AL353898.1, OR8J3, RBM47, TCF23, TRIM52, RASEF, GABPB2, IGKV2-23, ZNF382, PDP2, RP11-1299A16.1, DLEU1, MYO1G, RP11-647P12.2, KLRD1, HELB,
RP11-435I3.1, ZSCAN5A, KPNA5, SNRPGP16, MUC3A, CDH8, GGT5, RP11-864N7.1, OR5BN1P, TRIM72, RP11-286N22.8, PSD4, AC130464.1, LINC02914, CHST12, FAM228B, CTD-2267G17.2, AC073465.2, RP11-12P19.2, EML6, LAIR1, ZNF844, RP11-192I24.1, SLAMF6, SCD5,
AGO3, OR4A2P, ZNF891, KRTAP13-6P, FGF13, ATAD3C, PLEKHA3, OR10G5P, FAM166AP2, MTCYBP31, RP11-307A17.2, TCTN1, ZNF843, MTND5P4, PCSK7, DACT3, KRTAP17-1, MTND4P18, KCNE4, AC073464.6, RP11-185O21.1, HINFP, HYCC2, DDHD1, TUBBP11,
CTD-2410N18.5, N4BP2L2, NEDD4, ST8SIA5, OR10J7P, CYCSP22, NDUFV3, CCDC144BP, MTND1P31, OR4A8, MTND3P8, RP1-281E18.1, ACOT11, TMEM266, RP11-164N20.2, FRRS1L, ZNF713, MRPS17P1, GSG1L, MEFV, CTD-2355J17.2, MYCBPAP, AC068042.1, DEFB133, OR2B3,
RP11-747I9.1, RP11-317P15.6, ZNF66, RP11-485B17.5, KRTAP13-5P, KATNBL1P4, SLAMF7, RP11-185J20.2, LCE2B, ADAMTSL3, RP3-416J7.1, TCF21, ERVW-1, RPS3AP17, MAP4K1, MTRFR, RP11-134N8.2, FAM241A, CYCSP53, TMEM236, RP11-78E6.1, STARD9, RP11-810H18.1, ONECUT3, PLEKHM1P1,
RP11-157E21.2, CTD-2022H16.1, RP11-468N14.4, NOPCHAP1, VWA5B1, RP11-153M7.3, ADAM29, PDE6A, PCDHB1, INTU, OR8K2P, CASP10, AC000362.1, OR8I1P, RSKR, DOP1B, SPDYE10, RP11-309H21.4, RPF2P2, IGHVII-22-1, CST2P1, CD6, IGFBP5, MARK2P10, RPP14,
RP11-983C2.1, RPL18AP17, SPDYE16, HEMK1, RP1-81D8.6, TRIM60P16, GTF2IP12, OR5BR1P, OR8U8, TUBB4BP4, AC092601.1, AGO2, OR5W1P, SFI1, DOCK2, KRTAP13-3, ZNF726, OR10AF1P, RP11-296C13.1, LST1, PNRC2P1, ZYXP1, FAM166AP5, IGHD3-10, SHC4,
PEX26, EXD1, CLN5, HLA-DQA1, MTND6P14, RP11-274E7.1, ELL2P4, CD163, DPPA4, RP11-15J23.1, AC003958.6, RP11-955H22.4, CTD-2335L22.6, MAS1LP1, OR4R3P, RP11-536C10.2, PNPT1P2, ORC4, UGGT2, USHBP1, MTCO1P52, PGM5P2, PMCHL1, HCFC2P1, POU2AF1
